Organism: Danio rerio
Source: ZFIN single-gene phenotypes, by affected structure or process
Aspect: biological process

Genes whose perturbation gives this phenotype (2):
- apex1 (apurinic/apyrimidinic endodeoxyribonuclease 1): (disrupted) WT + MO4-apex1 ZDB-PUB-101222-50
- piwil2 (piwi-like RNA-mediated gene silencing 2): (disrupted) WT + MO1-piwil2 ZDB-PUB-100910-28

Further genes annotated to more specific terms (2):
pou5f3, sox19b

Phenotype: positive regulation of gene expression
Any process that increases the frequency, rate or extent of gene expression. Gene expression is the process in which a gene's coding sequence is converted into a mature gene product (protein or RNA).
Identifier: GO:0010628
Parent terms: is a regulation of gene expression; is a positive regulation of macromolecule biosynthetic process
Regulates: positively regulates gene expression
Child terms with annotated genes: zygotic genome activation (2)
